# NU-1025

Organism: Homo sapiens
Source: DGIdb

Targets (5):
- CYP1A2 (cytochrome P450 family 1 subfamily A member 2): DTC
- CYP2C19 (cytochrome P450 family 2 subfamily C member 19): DTC
- CYP2C9 (cytochrome P450 family 2 subfamily C member 9): DTC
- CYP2D6 (cytochrome P450 family 2 subfamily D member 6 (gene/pseudogene)): DTC
- KDM4E (lysine demethylase 4E): DTC
